Compound: PD085813
Species: Homo sapiens
Database: Probes & Drugs

Targets (4):
- ADRA1A (adrenoceptor alpha 1A): cellular pActivity 6.87
- ADRA1B (adrenoceptor alpha 1B): cellular pActivity 7.72
- ADRA1D (adrenoceptor alpha 1D): cellular pActivity 6.31
- HTR1A (5-hydroxytryptamine receptor 1A): cellular pActivity 6.21
